# cardiac muscle tissue development

Organism: Xenopus tropicalis
Source: Gene Ontology annotations
Aspect: biological process
Evidence codes: IBA biological aspect of ancestor; ISS sequence or structural similarity

The process whose specific outcome is the progression of cardiac muscle over time, from its formation to the mature structure.

Genes annotated directly (1):
- prmt1 (protein arginine methyltransferase 1): acts upstream of or within, ISS

Genes annotated directly: involved in, IBA (6):
- sgcg (sarcoglycan gamma)
- mybph (myosin binding protein H)
- sgcd (sarcoglycan delta)
- sgcz (sarcoglycan zeta)
- myl7 (myosin light chain 7)
- gata5 (GATA binding protein 5)

Further genes annotated to more specific terms (17):
speg, tcap, LOC105948415, alpk3, nrg1, nebl, dipk2a, hmcn1, nrap, ctnnd1, fhod3, ttn, obscn, myocd, mylk2, mylk3, mybpc3

Identifier: GO:0048738
Synonyms: heart muscle development
Parent terms: is a striated muscle tissue development; part of heart development
Child terms with annotated genes: ventricular cardiac muscle tissue development (1); cardiac muscle cell differentiation (13); cardiac muscle tissue morphogenesis (5); cardiac muscle tissue growth (1)
